Organism: Homo sapiens
Source: miEAA, GO Annotations indirect mature

microRNAs (93):
- hsa-let-7b-5p
- hsa-miR-103a-3p
- hsa-miR-107
- hsa-miR-1178-3p
- hsa-miR-122-5p
- hsa-miR-1231
- hsa-miR-124-3p
- hsa-miR-1292-3p
- hsa-miR-1302
- hsa-miR-141-3p
- hsa-miR-148a-5p
- hsa-miR-148b-5p
- hsa-miR-155-5p
- hsa-miR-181a-2-3p
- hsa-miR-187-5p
- hsa-miR-196a-3p
- hsa-miR-200a-3p
- hsa-miR-200b-3p
- hsa-miR-200c-3p
- hsa-miR-200c-5p
- hsa-miR-204-3p
- hsa-miR-208a-5p
- hsa-miR-208b-5p
- hsa-miR-2115-5p
- hsa-miR-221-3p
- hsa-miR-221-5p
- hsa-miR-27a-3p
- hsa-miR-27b-3p
- hsa-miR-296-3p
- hsa-miR-3120-5p
- hsa-miR-3128
- hsa-miR-3148
- hsa-miR-3161
- hsa-miR-3191-5p
- hsa-miR-3192-5p
- hsa-miR-335-5p
- hsa-miR-340-5p
- hsa-miR-3664-5p
- hsa-miR-3690
- hsa-miR-374c-5p
- hsa-miR-3976
- hsa-miR-4252
- hsa-miR-4254
- hsa-miR-4288
- hsa-miR-429
- hsa-miR-4294
- hsa-miR-4298
- hsa-miR-4314
- hsa-miR-4438
- hsa-miR-4484
- hsa-miR-452-5p
- hsa-miR-4646-5p
- hsa-miR-4676-3p
- hsa-miR-4677-3p
- hsa-miR-4679
- hsa-miR-4680-5p
- hsa-miR-4768-5p
- hsa-miR-4793-3p
- hsa-miR-5007-5p
- hsa-miR-504-3p
- hsa-miR-508-5p
- hsa-miR-511-5p
- hsa-miR-513a-5p
- hsa-miR-516a-3p
- hsa-miR-516b-3p
- hsa-miR-548an
- hsa-miR-548e-5p
- hsa-miR-599
- hsa-miR-619-5p
- hsa-miR-627-3p
- hsa-miR-632
- hsa-miR-6506-5p
- hsa-miR-6509-3p
- hsa-miR-6512-3p
- hsa-miR-655-3p
- hsa-miR-6720-5p
- hsa-miR-6728-3p
- hsa-miR-6749-5p
- hsa-miR-6760-3p
- hsa-miR-6768-3p
- hsa-miR-6809-3p
- hsa-miR-6830-3p
- hsa-miR-6833-3p
- hsa-miR-6849-3p
- hsa-miR-6874-3p
- hsa-miR-6885-3p
- hsa-miR-6888-3p
- hsa-miR-7162-5p
- hsa-miR-766-3p
- hsa-miR-7703
- hsa-miR-8073
- hsa-miR-8084
- hsa-miR-892c-3p

microRNA set: estrogen 16-alpha-hydroxylase activity (GO:0101020)
